Hammer Toe
Homo sapiens, Enrichr library DisGeNET

Set type: genes associated with a disease
Resource: https://www.disgenet.org

Genes (35):
- MYH8 (myosin heavy chain 8)
- PMP22 (peripheral myelin protein 22)
- GARS1 (glycyl-tRNA synthetase 1)
- DCAF8 (DDB1 and CUL4 associated factor 8)
- SIGMAR1 (sigma receptor chaperone 1)
- BMPER (BMP binding endothelial regulator)
- PRX (periaxin)
- FBN1 (fibrillin 1)
- TRPV4 (transient receptor potential cation channel subfamily V member 4)
- GNB4 (G protein subunit beta 4)
- GJB1 (gap junction protein beta 1)
- NEFL (neurofilament light chain)
- DHCR7 (7-dehydrocholesterol reductase)
- SACS (sacsin molecular chaperone)
- RAX2 (retina and anterior neural fold homeobox 2)
- PHYH (phytanoyl-CoA 2-hydroxylase)
- MPZ (myelin protein zero)
- BCOR (BCL6 corepressor)
- SPART (spartin)
- MFN2 (mitofusin 2)
- HARS1 (histidyl-tRNA synthetase 1)
- SBF2 (SET binding factor 2)
- GDAP1 (ganglioside induced differentiation associated protein 1)
- IGHMBP2 (immunoglobulin mu DNA binding protein 2)
- RAB7A (RAB7A, member RAS oncogene family)
- KIF1B (kinesin family member 1B)
- EGR2 (early growth response 2)
- INF2 (inverted formin 2)
- HSD17B4 (hydroxysteroid 17-beta dehydrogenase 4)
- SYT2 (synaptotagmin 2)
- VCP (valosin containing protein)
- PEX7 (peroxisomal biogenesis factor 7)
- PLEKHG5 (pleckstrin homology and RhoGEF domain containing G5)
- CHCHD10 (coiled-coil-helix-coiled-coil-helix domain containing 10)
- AARS1 (alanyl-tRNA synthetase 1)
